Organism: Homo sapiens
Source: DSigDB
Evidence: text mining of abstracts

Genes named with it (2):
- BDNF-AS (BDNF antisense RNA): PMID 21074573, 23353792, 20692240, 23313493, 23026373, 22288477
- SLC25A20 (solute carrier family 25 member 20): PMID 24517102, 19800411, 20157209, 22754576, 22930274, 21074573

Compound: Ibotenic acid
